Phenotype: Absence of peroxisomes
Species: Homo sapiens
Database: Human Phenotype Ontology gene annotations
Description: Lack of observable peroxisomes. This feature can be observed by immunohistochemical staining of cultured cells (such as fibroblasts) or by electronmicroscopy.
Identifier: HP:0034553
Parent terms: is a Abnormal peroxisomal morphology

Genes with this phenotype in their diseases (1):
- PEX6 (peroxisomal biogenesis factor 6): peroxisome biogenesis disorder 4A (Zellweger) (OMIM:614862, 1/1)
